Therapeutic Target Database, clinical trial target

Drugs by highest clinical status
Phase 1/2: CBP-501 (inhibitor)
Investigative: PMID23099093C17d (inhibitor)

Function: Involved in the specific phosphorylation of microtubule-associated proteins for MAP2 and MAP4. Phosphorylates the microtubule-associated protein MAPT/TAU. Phosphorylates CDC25C on 'Ser-216'. Regulates localization and activity of some histone deacetylases by mediating phosphorylation of HDAC7, promoting subsequent interaction between HDAC7 and 14-3-3 and export from the nucleus. Negatively regulates the Hippo signaling pathway and antagonizes the phosphorylation of LATS1. Cooperates with DLG5 to inhibit the kinase activity of STK3/MST2 toward LATS1. Serine/threonine-protein kinase.
EC number: EC 2.7.11.1
Class: Kinase
Synonyms: cTAK1; Serine/threonine-protein kinase p78; Ser/Thr protein kinase PAR-1; Protein kinase STK10); Protein kinase STK10; Par-1a; MAP/microtubule affinity-regulating kinase 3; EMK2; EMK-2; ELKL motif kinase 2; Cdc25C-associated protein kinase 1; C-TAK1
Gene: MARK3
Target: Microtubule affinity regulating kinase 3 (MARK3)
